Organism: Homo sapiens
Source: miEAA, NPInter mature

microRNAs (3):
- hsa-miR-18a-3p
- hsa-miR-18b-5p
- hsa-miR-330-3p

microRNA set: MIR3188
